Bardet-Biedl syndrome 5
Homo sapiens, GenCC gene-disease validity submissions

Identifier: MONDO:0014434

Genes (1):
- BBS5 (Bardet-Biedl syndrome 5): strong (autosomal recessive, Ambry Genetics); strong (autosomal recessive, Genomics England PanelApp); strong (autosomal recessive, Labcorp Genetics (formerly Invitae)) PMID:250976 PMID:15137946; strong (autosomal recessive, Laboratory for Molecular Medicine); 3 more
